Organism: Homo sapiens
Source: Enrichr library lncHUB lncRNA Co-Expression
Set type: genes whose expression correlates most with the named gene across public RNA-seq samples
Resource: https://amp.pharm.mssm.edu/lnchub/

Genes (100):
- F8A1 (coagulation factor VIII associated 1)
- NPR1 (natriuretic peptide receptor 1)
- SAMD10 (sterile alpha motif domain containing 10)
- PRKCI (protein kinase C iota)
- DOK7 (docking protein 7)
- VDAC2 (voltage dependent anion channel 2)
- F8A2 (coagulation factor VIII associated 2)
- LEMD1 (LEM domain containing 1)
- ZNF503 (zinc finger protein 503)
- RPS10 (ribosomal protein S10)
- HOXD3 (homeobox D3)
- CDKN2A (cyclin dependent kinase inhibitor 2A)
- NMI (N-myc and STAT interactor)
- ZSWIM4 (zinc finger SWIM-type containing 4)
- KLK6 (kallikrein related peptidase 6)
- ARL13B (ARF like GTPase 13B)
- CLDN16 (claudin 16)
- TMEM69 (transmembrane protein 69)
- TMEM179B (transmembrane protein 179B)
- NUAK2 (NUAK family kinase 2)
- CTU1 (cytosolic thiouridylase subunit 1)
- MRPL33 (mitochondrial ribosomal protein L33)
- LYPD1 (LY6/PLAUR domain containing 1)
- ZFP92 (ZFP92 zinc finger protein)
- MSLNL (mesothelin like)
- TIMMDC1 (translocase of inner mitochondrial membrane domain containing 1)
- CLDN3 (claudin 3)
- FCHO1 (FCH and mu domain containing endocytic adaptor 1)
- HOXD4 (homeobox D4)
- CXCL16 (C-X-C motif chemokine ligand 16)
- TMEM35B (transmembrane protein 35B)
- ST6GALNAC5 (ST6 N-acetylgalactosaminide alpha-2,6-sialyltransferase 5)
- AGBL5 (AGBL carboxypeptidase 5)
- SLC4A11 (solute carrier family 4 member 11)
- CLCF1 (cardiotrophin like cytokine factor 1)
- KLK8 (kallikrein related peptidase 8)
- DDA1 (DET1 and DDB1 associated 1)
- RELA (RELA proto-oncogene, NF-kB subunit)
- MSLN (mesothelin)
- NCK1 (NCK adaptor protein 1)
- WNT10A (Wnt family member 10A)
- UNC93B1 (unc-93B1 regulator of TLR signaling)
- BCL9L (BCL9 like)
- USP18 (ubiquitin specific peptidase 18)
- WT1 (WT1 transcription factor)
- CHCHD3 (coiled-coil-helix-coiled-coil-helix domain containing 3)
- HIGD2A (HIG1 hypoxia inducible domain family member 2A)
- GPR39 (G protein-coupled receptor 39)
- CHRAC1 (chromatin accessibility complex subunit 1)
- RHEB (Ras homolog, mTORC1 binding)
- CEBPB (CCAAT enhancer binding protein beta)
- RASGEF1A (RasGEF domain family member 1A)
- PRMT2IP (PRMT2 interacting protein)
- EPHX4 (epoxide hydrolase 4)
- CDR2L (cerebellar degeneration related protein 2 like)
- TMEM238 (transmembrane protein 238)
- CD47 (CD47 molecule)
- UBE2E2 (ubiquitin conjugating enzyme E2 E2)
- BCAM (basal cell adhesion molecule (Lutheran blood group))
- BBLN (bublin coiled coil protein)
- BLACAT1 (BLACAT1 overlapping LEMD1 locus)
- SPON1 (spondin 1)
- TMPRSS3 (transmembrane serine protease 3)
- PTGER1 (prostaglandin E receptor 1)
- FOLR3 (folate receptor gamma)
- IFITM3 (interferon induced transmembrane protein 3)
- RPP38 (ribonuclease P/MRP subunit p38)
- TTC9C (tetratricopeptide repeat domain 9C)
- PARS2 (prolyl-tRNA synthetase 2, mitochondrial)
- FTH1 (ferritin heavy chain 1)
- KLHL14 (kelch like family member 14)
- S100A1 (S100 calcium binding protein A1)
- OST4 (oligosaccharyltransferase complex subunit 4, non-catalytic)
- CMTM7 (CKLF like MARVEL transmembrane domain containing 7)
- RBM38 (RNA binding motif protein 38)
- PTGS1 (prostaglandin-endoperoxide synthase 1)
- RHOF (ras homolog family member F, filopodia associated)
- NXNL2 (nucleoredoxin like 2)
- MED30 (mediator complex subunit 30)
- CTXN1 (cortexin 1)
- POU2F3 (POU class 2 homeobox 3)
- TMEM120B (transmembrane protein 120B)
- DOK5 (docking protein 5)
- MUC16 (mucin 16, cell surface associated)
- IER5L (immediate early response 5 like)
- KLK5 (kallikrein related peptidase 5)
- PRR7 (proline rich 7, synaptic)
- PNOC (prepronociceptin)
- IRF2BPL (interferon regulatory factor 2 binding protein like)
- KCNK15 (potassium two pore domain channel subfamily K member 15)
- TATDN1 (TatD DNase domain containing 1)
- FOLR1 (folate receptor alpha)
- BTG3 (BTG anti-proliferation factor 3)
- IFITM2 (interferon induced transmembrane protein 2)
- HTR3A (5-hydroxytryptamine receptor 3A)
- IL15 (interleukin 15)
- EVA1C (eva-1 homolog C)
- KLK7 (kallikrein related peptidase 7)
- MRPL3 (mitochondrial ribosomal protein L3)
- SLC48A1 (solute carrier family 48 member 1)

Gene set: LINC02065
